DHRS11 (Homo sapiens): relations recorded in MSigDB transcription factor motif sets

DHRS11 has its expression controlled by ESRRA; LEF1; PAX4; SF1; STAT5A.